# mitotic cytokinesis

Organism: Aspergillus nidulans FGSC A4
Source: Gene Ontology annotations
Aspect: biological process
Evidence codes: IBA biological aspect of ancestor; IEA electronic annotation

A cell cycle process that results in the division of the cytoplasm of a cell after mitosis, resulting in the separation of the original cell into two daughter cells.

Genes annotated directly (4):
- ANIA_00715 (survivin): involved in, IBA
- ANIA_05403 (uncharacterized protein): involved in, IBA
- ANIA_05686 (tropomyosin tpmA): involved in, IBA; IEA
- ANIA_00267 (putative calmodulin): involved in, IBA

Genes annotated directly: involved in, IEA (4):
ANIA_06288, ANIA_11104, myoA, sepA

Further genes annotated to more specific terms (14):
ANIA_04369 ANIA_03445 ANIA_04706 ste20 ANIA_06732 ANIA_04963 ANIA_09463 ANIA_04685 acnA ANIA_02447 chsA kin1 pfy1 ANIA_08831

Identifier: GO:0000281
Synonyms: cytokinesis after mitosis
Parent terms: is a cytoskeleton-dependent cytokinesis; is a mitotic cell cycle process
Child terms with annotated genes: cellular bud site selection (3); mitotic cytokinetic process (14)
